# angiotensin III signaling pathway via AT2 receptor

Organism: Homo sapiens
Source: Rat Genome Database Pathway Ontology annotations
Evidence codes: ISO sequence orthology

The role of angiotensin type 2 receptor is less well understood. In rats, angiotensin III can mediate natriuresis through the activation of receptor type 2.

Genes annotated directly (2):
- AGT (angiotensinogen): ISO PMID:16380540
- AGTR2 (angiotensin II receptor type 2): ISO PMID:16380540

Identifier: PW:0000531
Parent terms: is a angiotensin III signaling pathway
